# SPACA1

Organism: Homo sapiens
Source: Enrichr library BioPlex 2017
Set type: proteins that physically interact with the named protein or belong to its complex
Resource: http://bioplex.hms.harvard.edu/

Genes (46):
ADCK1, ANTXR1, ATP2B2, BDH1, COMMD3, DAGLB, DCP2, DENND6A, DNAJC19, DTWD1, ECPAS, FASTKD3, GBF1, GOLIM4, HEATR6, IMPA2, INTS7, IPO13, KIAA1586, KIRREL1, LMBRD2, LRFN1, MAD2L2, MAP2K7, MELK,
MICU2, MPZL1, MTNAP1, NEK4, PLD1, RAD51C, SEMA4C, SLC25A26, SLC25A6, SLC67A1, SLITRK5, SRR, STARD3, TATDN2, TM2D3, TRO, TTC21B, TUBB3, TYW1B, VPS13B, VPS52
